Organism: Gallus gallus
Source: miRDB v6.0
Method: targets predicted by MirTarget, scored from 50 to 100; a score above 80 is most likely real

Predicted targets, score 80 to 90 (197):
ACAP3, ADAM10, ADAM23, ADAMTS1, ADAMTS18, ADAMTS19, ADAMTS7, ADARB2, AGFG1, AGO4, AHR1A, ALCAM, ALKBH5, ANXA8L1, ARF4, ARHGAP45, ARHGEF45, ARL6IP1, ARNTL2, ASB10, ATE1, ATF6B, ATVR1, ATXN7L1, B4GALT5,
BCL11A, BICC1, BMP2K, BRWD3, C5orf24, CA12, CARF, CBP3B4A, CCBE1, CCDC88A, CCNF, CHD7, CIMIP1, CMTR1, CNTN4, COL26A1, CPLX2, CRAT, DET1, DIPK1C, DNAJC7, DNMT1, DUSP7, EDA, ENC1,
ENPP4, ENTPD1, EPS8L2, FAM107A, FAM222B, FAM234A, FAM83D, FBXL14, FECH, FYTTD1L, GAB3, GALNT13, GLYR1, GPC1, GPCPD1, GPR12, GUSB, GYG1, HEATR5A, HECTD2, HECW2, HLCS, HSD3B7L, HSPA4L, IGF2BP3,
INO80, ITGAV, KANK3, KCNG4, KDM7A, KIAA1328, KIAA1671, KIF1B, KIT, KLF4, KLHL9, KPNA5, LGALSL, LIPA, LOC101747587, LOC101749641, LOC101751279, LOC420294, LRCH1, LRFN2, LRP4, LRRC57, LRRFIP2, MAFG, MAGI3,
MAL2, MAPK11, MBOAT2, MBP, MEGF11, MFSD9, MIGA2, MOB4, MSRB3, MTMR8, MTPAP, MXD1, NLRC5, NOBOX, NPAT, NPTX2, NR4A3, NRAS, NUP210, OSBPL11, PGS1, PHC3, PHF3, PHPT1, PHRF1,
PI4K2A, PI4KA, PICALM, PIK3CD, PITPNC1, PLEKHA5, PM20D1, PNPLA6, PNRC1, PPP1CB, PREX2, PRICKLE2, PRKCZ, PRR16, PTPN14, PXDN, PXK, QKI, RAB12, RASSF8, RBM24, RC3H1, RC3H2, RCOR3, RNF219,
RNF38, ROBO2, ROCK1, RPH3AL, SEH1L, SELENOI2, SEPTIN5, SETMAR, SFXN2, SGPL1, SKP1, SLC25A29, SLC26A9, SLF2, SNRK, SOCS5, SOX30, SPATA6, SSH2, STXBP5, SZRD1, TBC1D8, TFCP2L1, TGFBRAP1, TMOD3,
TOMM70, TPRN, TRAK1, TSHZ2, UBE2L3, UBE2W, UBP1, USP48, USP6, VAMP7, VCL, VEGFRKDRL, VSTM2A, WDR33, WHSC1, XKR6, YPEL5, ZAR1L, ZBTB18, ZC3H12C, ZDHHC17, ZNRF1

Predicted targets, score 90 to 100 (162):
ABCC4, ABHD12, ABHD12B, ABL2, ADGRB3, AKAP1, ARFIP1, ARK2N, ARL8B, ARPP19, ARRDC3, ASB2, ASPM, ATM, ATP2A2, B4GALT6, BARHL2, BAZ2B, BLOC1S5, BOD1, BTAF1, BTBD3, CACHD1, CADM2, CAND1,
CBLB, CCDC6, CDC42SE2, CDK19, CLOCK, CLTA, CLUH, CNOT6, COL2A1, COL4A1, COL6A3, CTTNBP2NL, CYB5R4, CYTH3, DGKE, DGKQ, DLG2, DLGAP5, DLL1, DYNLL2, ELAVL2, ENTPD2L, ERRFI1, EVC2, FAM168B,
FBN1, FBXO21, FCHO2, FIGN, FMR1, FUT9, FXR1, GMFB, GPAM, GPR137C, GRID2, H2AFYMACROH2A1, HAGHL, HEG1, HIF1AN, HIVEP1, HOMER1, INFG, ING2, INPP5E, IRF1, ITGA11, ITSN2, KATNBL1, KIAA0232,
KIAA1217, KIF3A, KLF6, LCP1, LMLN, LRP2, LTBP1, LYSMD2, MAP3K9, MAT2B, MEOX2, MMD, MTMR10, MTMR12, MYH11, NAA15, NAALADL2, NPEPL1, NPTN, NRP1, NUFIP1, ONECUT2, OTUD4, PAPD4, PAX5,
PCDH9, PDIK1L, PHACTR2, PITPNM2, PNRC2, PRKAG2, PRPF4B, RAB14, RALBP1, RELCH, RFX7, RPS6KA6, RRAGD, SERINC3, SESTD1, SIK1, SLC24A3, SLC25A19, SLC26A4, SLC2A1, SLC35F2, SLC6A15, SMS, SNAP91, SNX27,
SOS2, STAM, STARD13, STK38, STXBP1, SYNJ1, TAF4, TBL1XR1, TFEB, TGFB2, TLL1, TM7SF3, TMC1, TMEM245, TMEM38B, TMEM9, TMSB4X, TNPO1, TNRC6C, UBE2D1, UBE2D3, UBR2, USP33, USP54, VPS37B,
VTI1A, WDR20, WDR47, WDR62, XPO4, YPEL1, YWHAB, ZCCHC2, ZDHHC15, ZDHHC23, ZFYVE26, ZMAT3

Transcript models since retired from RefSeq, score 80 or more (220):
XM_015290540, XM_015284639, XM_015294014, XM_015298594, XM_015284690, XM_015293232, XM_015291883, XM_015280293, XM_015284641, XM_015291886, XM_015278520, XM_015284850, XM_015292024, XM_015292240, XM_015284851, XM_015294488, XM_015273119, XM_015292292, XM_015282028, XM_015284689, XM_015290536, XM_004945368, XM_004935331, XM_015284640, XM_015291492,
XM_015284688, XM_015292241, XM_015291988, XM_015298535, XM_015273113, XM_015284761, XM_015285474, XM_015278187, XM_015291426, XM_015291912, XM_015275780, XM_015291960, XM_004942633, XM_015291892, XM_015278664, XM_424482, XM_015292286, XM_015292220, XM_015275671, XM_015284655, XM_015298948, XM_015276326, XM_015284651, XM_015277824, XM_015284658,
XM_015284659, XM_015284759, XM_015291870, XM_015291932, XM_004935375, XM_421853, XM_015289832, XM_015278513, XM_015281731, XM_015298548, XM_015287564, XM_421228, XM_015287628, XM_421946, XM_015288745, XM_015296530, XM_015298950, XM_004936967, XM_015284667, XM_015286457, XM_015284649, XM_015288010, XM_015293331, XM_015284847, XM_015278701,
XM_015296119, XM_015298532, XM_015298387, XM_015289788, XM_015284848, XM_004946370, XM_015298603, XM_015282033, XM_015298573, XM_015284853, XM_015292470, XM_015284643, XM_015290539, XM_015284647, XM_015295993, XM_004949035, XM_015280834, XM_015284652, XM_015292238, XM_015278951, XM_015298613, XM_015281729, XM_015284644, XM_015289957, XM_015276328,
XM_015294779, XM_015290892, XM_015298628, XM_015287629, XM_015284656, XM_004944286, XM_416018, XM_015280453, XM_004940408, XM_004940143, XM_425297, XM_015298560, XM_015283886, XM_015298609, XM_015291876, XM_004937324, XM_015290535, XM_015273112, XM_015284650, XM_004941738, XM_015293332, XM_015284660, XM_015291980, XM_004942764, XM_015279424,
XM_015279485, XM_015278514, XM_015298564, XM_015284645, XM_015273120, XM_015290538, XM_015298949, XM_015289873, XM_015278515, XM_015294493, XM_015296103, XM_015291689, XM_015291924, XM_003641125, XM_015289489, XM_015291427, XM_015291953, XM_015291691, XM_015290537, XM_015273111, XM_015276716, XM_015287964, XM_015283526, XM_015281161, XM_015297719,
XM_004942243, XM_015297001, XM_015286718, XM_015289564, XM_015296529, XM_015284849, XM_015294029, XM_015284757, XM_015277823, XM_015279477, XM_015283527, XM_015284687, XM_004938345, XM_015291688, XM_004940455, XM_015282493, XM_004946702, XM_015292235, XM_004946704, XM_015279534, XM_015284661, XM_015275241, XM_015291896, XM_015294492, XM_015298528,
XM_015290295, XM_004942242, XM_015295430, XM_015290534, XM_015291936, XM_015298618, XM_015290541, XM_015285396, XM_419877, XM_015278826, XM_015284762, XM_015291903, XM_015296531, XM_422725, XM_004935234, XM_015288966, XM_015286808, XM_015281730, XM_015278518, XM_004942659, XM_015284642, XM_015292237, XM_015284760, XM_015299187, XM_015276330,
XM_015284654, XM_015281732, XM_015280086, XM_015282030, XM_015291491, XM_015302242, XM_015279856, XM_015275602, XM_417811, XM_015298556, XM_015284653, XM_015290532, XM_015280480, XM_015274308, XM_015292281, XM_015287341, XM_004944356, XM_417224, XM_015287760, XM_015275979

microRNA: gga-miR-148b-3p
